Cell type: Neutrophil, Lung
Species: Mus musculus
Database: CellMarker 2.0
Cell Ontology: CL:0000775
Papers: Flow cytometric analysis of macrophages and dendritic cell subsets in the mouse lung. American journal of respiratory cell and molecular biology 2013 (PMID 23672262) | Airway G-CSF identifies neutrophilic inflammation and contributes to asthma progression. The European respiratory journal 2019 (PMID 31744834) | Soluble PD-L1 improved direct ARDS by reducing monocyte-derived macrophages. JCI insight 2019 (PMID 31829999) | Heterosubtypic Protection Induced by a Live Attenuated Influenza Virus Vaccine Expressing Galactose-α-1,3-Galactose Epitopes in Infected Cells. mBio 2020 (PMID 32127444) | Macrophage Subpopulation Dynamics Shift following Intravenous Infusion of Mesenchymal Stromal cell. Molecular therapy : the journal of the American Society of Gene Therapy 2020 (PMID 32531238) | Single-Cell Transcriptional Heterogeneity of Neutrophils During Acute Pulmonary Cryptococcus neoformans Infection. Frontiers in immunology 2021 (PMID 33995406) | Characterizing Macrophage Diversity in Metastasis-Bearing Lungs Reveals a Lipid-Associated Macrophage Subset. Cancer research 2021 (PMID 34389631) | Coal dust exposure triggers heterogeneity of transcriptional profiles in mouse pneumoconiosis and Vitamin D remedies. Particle and fibre toxicology 2022 (PMID 35057792)
Tissue: Lung
Condition: normal

Marker genes (10):
- Arg2 (arginase type II): experiment (PMID 35057792)
- Gsr (glutathione reductase): reported as Gr-1; experiment (PMID 31744834)
- Itgam (integrin alpha M): experiment (PMID 31744834, 31829999, 32127444, 35302861)
- Lcn2 (lipocalin 2): experiment (PMID 34389631)
- Ly6g (lymphocyte antigen 6 family member G): experiment (PMID 32531238, 33995406)
- Ptprc (protein tyrosine phosphatase receptor type C): experiment (PMID 35302861)
- Retnlg (resistin like gamma): experiment (PMID 34389631)
- S100a8 (S100 calcium binding protein A8 (calgranulin A)): experiment (PMID 33995406)
- S100a9/8: experiment (PMID 34389631)
- Sorl1 (sortilin-related receptor, LDLR class A repeats-containing): experiment (PMID 35057792)
